# profilin binding

Organism: Rattus norvegicus
Source: Gene Ontology annotations
Aspect: molecular function
Evidence codes: IBA biological aspect of ancestor; IDA direct assay; IEA electronic annotation; ISO sequence orthology; ISS sequence or structural similarity

Binding to profilin, an actin-binding protein that forms a complex with G-actin and prevents it from polymerizing to form F-actin.

Genes annotated directly (6):
- Cttn (cortactin): enables, IEA; ISO
- Dbn1 (drebrin 1): enables, IDA PMID:9473484
- Evl (Enah/Vasp-like): enables, IBA; ISO
- Fmnl1 (formin-like 1): enables, IEA; ISO
- Pclo (piccolo (presynaptic cytomatrix protein)): enables, ISS; ISO
- Vasp (vasodilator-stimulated phosphoprotein): enables, IBA; IEA; ISO

Genes annotated directly: enables, ISO (6):
- Actg1 (actin, gamma 1)
- Actg1l1 (actin, gamma 1 like 1)
- Diaph1 (diaphanous-related formin 1)
- Enah (ENAH, actin regulator)
- Htt (huntingtin)
- Rhoq (ras homolog family member Q)

Identifier: GO:0005522
Parent terms: is a protein binding
